microRNA set: Chromosome UScaf1324
Species: Sus scrofa
Database: miEAA, miRBase Chromosomes precursor

microRNAs (1):
ssc-mir-7140
